# positive regulation of chemotaxis

Organism: Homo sapiens
Source: Harmonizome dataset GO Biological Process Annotations 2023
Set type: biological process
Association: gene-biological process associations from curated gene annotations
Measurement: association by literature curation

Any process that activates or increases the frequency, rate or extent of the directed movement of a motile cell or organism in response to a specific chemical concentration gradient. (Gene Ontology, GO_0050921)

Genes (45):
ADAM17, AIF1, CCL19, CCL21, CCL26, CCR2, CDH13, CNTN1, DSCAM, EDN2, EDN3, F2RL1, F7, FGF2, HSPB1, IL6, IL6R, KDR, LGMN, MDK, MEGF8, MET, NELL1, NTRK3, P2RX4,
P2RY12, PDGFB, PDGFRB, PPM1F, PRKD1, PRKD2, PRSS56, PTN, RARRES2, SEMA5A, SMOC2, STX3, STX4, TGFB1, THBS1, TMSB4X, TREM2, VEGFA, XCL1, ZNF580

Link: http://amigo.geneontology.org/amigo/term/GO_0050921
